PMC3245506__F5
Homo sapiens, Harmonizome dataset PFOCR Pathway Figure Associations 2024

Network of differentially expressed genes in HMGA1 transgenics at 12 months (parametric approach) (Pathway Figure Optical Character Recognition, )

Study: PMC3245506
Link: https://pfocr.wikipathways.org/figures/PMC3245506__F5.html
Set type: pathway
Association: protein-pathway associations extracted from figures in published literature
Measurement: association by literature curation

Genes (27):
AR, CCNG1, CCNG2, DDX17, EEF1E1, FEN1, GRK5, HMGA1, IRAK1, LIMK2, MB, MDM4, MSH3, NCAPH, NEK2, PAK1, PBK, PER3, PRP4K, SLC6A6, SMG1, SON, SPAG5, TAF1A, TP53,
UBE3A, UBQLN1
